Organism: Danio rerio
Source: ZFIN single-gene phenotypes, by affected structure or process
Aspect: zebrafish anatomy

Genes whose perturbation gives this phenotype (21):
- hdac1 (histone deacetylase 1): (decreased amount) hdac1<s436/s436>; s854Tg ZDB-PUB-080825-31
- cnpy1 (canopy FGF signaling regulator 1): (mislocalised) WT + MO1-cnpy1 ZDB-PUB-110609-42
- cdx1b (caudal type homeobox 1 b): (decreased distribution) cdx1b<as39/as39> (AB) ZDB-PUB-201120-146; (decreased amount) WT + MO1-cdx1b ZDB-PUB-080226-5
- tbx16 (T-box transcription factor 16): (decreased amount) AB + MO3-tbx16 ZDB-PUB-170629-1
- dusp4 (dual specificity phosphatase 4): (decreased amount) WT + MO1-dusp4 ZDB-PUB-171226-1; (increased amount) WT + MO1-dusp4 ZDB-PUB-171226-1
- smyd3 (SET and MYND domain containing 3): (increased amount) AB + MO1-smyd3 ZDB-PUB-210603-22
- carmil3 (capping protein regulator and myosin 1 linker 3): (cell migration delayed) carmil3<sa19830/sa19830> (AB/TU) ZDB-PUB-211003-6; (cell migration decreased rate of continuous process) carmil3<sa19830/sa19830>; ha01Tg (AB/TU) ZDB-PUB-211003-6
- pitx2 (paired-like homeodomain 2): (movement quality) pitx2<ups6/ups6>; s870Tg ZDB-PUB-180629-6
- fscn1a (fascin actin-bundling protein 1a): (decreased amount) TU + MO1-fscn1a ZDB-PUB-160823-6; (decreased amount) fscn1a<ioz100/ioz100> ZDB-PUB-160823-6
- ogt.1 (O-linked N-acetylglucosamine (GlcNAc) transferase, tandem duplicate 1): (decreased amount) WT + MO1-ogt.1 ZDB-PUB-090424-24
- zmiz2 (zinc finger, MIZ-type containing 2): (mislocalised) WT + MO1-zmiz2 ZDB-PUB-150429-15
- lft2 (lefty2): (increased amount) lft2<a146/a146> ZDB-PUB-171110-5
- celf1 (cugbp, Elav-like family member 1): (cell migration delayed) ha01Tg + MO1-celf1 + MO2-celf1 ZDB-PUB-130906-3; (cell migration process quality) ha01Tg + MO1-celf1 + MO2-celf1 ZDB-PUB-130906-3
- apela (apelin receptor early endogenous ligand): (movement quality) apela<a141/a141>; ha01Tg ZDB-PUB-140317-12; (decreased amount) apela<a142/a142> ZDB-PUB-171110-5; (apoptotic) apela<a141/a141>; ha01Tg ZDB-PUB-171110-5; 2 more
- sec31a (SEC31 homolog A, COPII coat complex component): (decreased amount) AB + MO1-sec31a ZDB-PUB-120529-7
- aplnrb (apelin receptor b): (decreased distribution) aplnrb<hu4145/hu4145> ZDB-PUB-160415-6; (decreased amount) aplnrb<hu4145/hu4145> ZDB-PUB-160415-6
- ppp1r12a (protein phosphatase 1, regulatory subunit 12A): (actin filament bundle increased size) ppp1r12a<sq181/sq181>; s854Tg (AB) ZDB-PUB-080915-1
- cxcr4a (C-X-C motif chemokine receptor 4a): (mislocalised anteriorly) WT + MO1-cxcr4a ZDB-PUB-130806-15; (displaced to margin) WT + MO1-cxcr4a ZDB-PUB-080826-45; (mislocalised anteriorly) WT + MO1-cxcr4a ZDB-PUB-080826-45; 5 more
- kremen1 (kringle containing transmembrane protein 1): (decreased amount) s870Tg + MO1-kremen1 ZDB-PUB-130403-19
- cxcl12b (C-X-C motif chemokine ligand 12b): (mislocalised anteriorly) WT + MO1-cxcl12b ZDB-PUB-080826-45; (displaced to margin) WT + MO1-cxcl12b ZDB-PUB-080826-45
- hwa (huluwa): (dorsal convergence decreased occurrence) hwa<tsu01sm>; s870Tg ZDB-PUB-181127-52

Phenotype: endodermal cell
A cell of the inner of the three germ layers of the embryo.
Identifier: ZFA:0009139
Synonyms: endoderm cell
Parent terms: is a anatomical entity; is a cell; part of endoderm
